Pathway: Androgen and estrogen biosynthesis and metabolism
Species: Homo sapiens
Database: EHMN, ConsensusPathDB

Genes (87):
- SLCO2B1 (solute carrier organic anion transporter family member 2B1)
- RDH8 (retinol dehydrogenase 8)
- SRD5A1 (steroid 5 alpha-reductase 1)
- CYP3A7 (cytochrome P450 family 3 subfamily A member 7)
- UGT1A5 (UDP glucuronosyltransferase family 1 member A5)
- SLCO1A2 (solute carrier organic anion transporter family member 1A2)
- SLCO1C1 (solute carrier organic anion transporter family member 1C1)
- COPE (coat protein complex I subunit epsilon)
- CYP3A5 (cytochrome P450 family 3 subfamily A member 5)
- COPB1 (coat protein complex I subunit beta 1)
- CYP1A1 (cytochrome P450 family 1 subfamily A member 1)
- SLCO4A1 (solute carrier organic anion transporter family member 4A1)
- CYP2F1 (cytochrome P450 family 2 subfamily F member 1)
- UGT2B7 (UDP glucuronosyltransferase family 2 member B7)
- CYP11B1 (cytochrome P450 family 11 subfamily B member 1)
- AKR1C1 (aldo-keto reductase family 1 member C1)
- ABCC4 (ATP binding cassette subfamily C member 4 (PEL blood group))
- ABCC3 (ATP binding cassette subfamily C member 3)
- CYP4Z1 (cytochrome P450 family 4 subfamily Z member 1)
- COPG1 (coat protein complex I subunit gamma 1)
- UGT2B10 (UDP glucuronosyltransferase family 2 member B10)
- ARSL (arylsulfatase L)
- UGT1A4 (UDP glucuronosyltransferase family 1 member A4)
- UGT2B28 (UDP glucuronosyltransferase family 2 member B28)
- COPB2 (coat protein complex I subunit beta 2)
- CYP2C9 (cytochrome P450 family 2 subfamily C member 9)
- HSD11B1 (hydroxysteroid 11-beta dehydrogenase 1)
- HSD11B2 (hydroxysteroid 11-beta dehydrogenase 2)
- ABCC1 (ATP binding cassette subfamily C member 1 (ABCC1 blood group))
- TPO (thyroid peroxidase)
- MGST2 (microsomal glutathione S-transferase 2)
- MGST1 (microsomal glutathione S-transferase 1)
- CYP19A1 (cytochrome P450 family 19 subfamily A member 1)
- UGT1A7 (UDP glucuronosyltransferase family 1 member A7)
- AKR1D1 (aldo-keto reductase family 1 member D1)
- CYP3A7-CYP3A51P (CYP3A7-CYP3A51P readthrough)
- SRD5A3 (steroid 5 alpha-reductase 3)
- CYP2A13 (cytochrome P450 family 2 subfamily A member 13)
- UGT2B17 (UDP glucuronosyltransferase family 2 member B17)
- SLCO1B3 (solute carrier organic anion transporter family member 1B3)
- CYP3A4 (cytochrome P450 family 3 subfamily A member 4)
- UGT1A6 (UDP glucuronosyltransferase family 1 member A6)
- CYP2D6 (cytochrome P450 family 2 subfamily D member 6 (gene/pseudogene))
- CYP2A7 (cytochrome P450 family 2 subfamily A member 7)
- ARSD (arylsulfatase D)
- MGST3 (microsomal glutathione S-transferase 3)
- UGT2B4 (UDP glucuronosyltransferase family 2 member B4)
- SLCO3A1 (solute carrier organic anion transporter family member 3A1)
- STS (steroid sulfatase)
- COPA (coat protein complex I subunit alpha)
- CYP4F11 (cytochrome P450 family 4 subfamily F member 11)
- GSTZ1 (glutathione S-transferase zeta 1)
- HSD17B12 (hydroxysteroid 17-beta dehydrogenase 12)
- SLC10A1 (solute carrier family 10 member 1)
- UGT1A10 (UDP glucuronosyltransferase family 1 member A10)
- ABCC11 (ATP binding cassette subfamily C member 11)
- MPO (myeloperoxidase)
- HSD3B2 (hydroxy-delta-5-steroid dehydrogenase, 3 beta- and steroid delta-isomerase 2)
- UGT2B11 (UDP glucuronosyltransferase family 2 member B11)
- HSD3B1 (hydroxy-delta-5-steroid dehydrogenase, 3 beta- and steroid delta-isomerase 1)
- CYP3A43 (cytochrome P450 family 3 subfamily A member 43)
- CYP2E1 (cytochrome P450 family 2 subfamily E member 1)
- CYP4B1 (cytochrome P450 family 4 subfamily B member 1)
- HSD17B2 (hydroxysteroid 17-beta dehydrogenase 2)
- CYP1B1 (cytochrome P450 family 1 subfamily B member 1)
- CYP1A2 (cytochrome P450 family 1 subfamily A member 2)
- CYP2C18 (cytochrome P450 family 2 subfamily C member 18)
- UGT1A1 (UDP glucuronosyltransferase family 1 member A1)
- CYP4F12 (cytochrome P450 family 4 subfamily F member 12)
- CYP2C8 (cytochrome P450 family 2 subfamily C member 8)
- COPG2 (coat protein complex I subunit gamma 2)
- CYP2A6 (cytochrome P450 family 2 subfamily A member 6)
- CYP4F8 (cytochrome P450 family 4 subfamily F member 8)
- CYP2S1 (cytochrome P450 family 2 subfamily S member 1)
- ARSB (arylsulfatase B)
- CYP4X1 (cytochrome P450 family 4 subfamily X member 1)
- UGT2B15 (UDP glucuronosyltransferase family 2 member B15)
- CYP2J2 (cytochrome P450 family 2 subfamily J member 2)
- PRDX6 (peroxiredoxin 6)
- SLCO1B1 (solute carrier organic anion transporter family member 1B1)
- UGT1A3 (UDP glucuronosyltransferase family 1 member A3)
- UGT1A9 (UDP glucuronosyltransferase family 1 member A9)
- GSTK1 (glutathione S-transferase kappa 1)
- CYP2B6 (cytochrome P450 family 2 subfamily B member 6)
- SRD5A2 (steroid 5 alpha-reductase 2)
- CYP11B2 (cytochrome P450 family 11 subfamily B member 2)
- ARCN1 (archain 1 coat protein complex I subunit delta)
